Organism: Homo sapiens
Source: Enrichr library GO Biological Process 2026
Set type: genes annotated to a Gene Ontology biological process
Resource: http://www.geneontology.org/

Genes (130):
- NMUR2 (neuromedin U receptor 2)
- ADRA1A (adrenoceptor alpha 1A)
- GRM1 (glutamate metabotropic receptor 1)
- PRKD2 (protein kinase D2)
- ACTN2 (actinin alpha 2)
- CX3CR1 (C-X3-C motif chemokine receptor 1)
- P2RY4 (pyrimidinergic receptor P2Y4)
- FFAR4 (free fatty acid receptor 4)
- GPR32 (G protein-coupled receptor 32)
- PLPP1 (phospholipid phosphatase 1)
- ADGRG1 (adhesion G protein-coupled receptor G1)
- MCHR2 (melanin concentrating hormone receptor 2)
- GPR139 (G protein-coupled receptor 139)
- CALCA (calcitonin related polypeptide alpha)
- ADRA1D (adrenoceptor alpha 1D)
- F2R (coagulation factor II thrombin receptor)
- HOMER1 (homer scaffold protein 1)
- EDNRB (endothelin receptor type B)
- GPR142 (G protein-coupled receptor 142)
- SELE (selectin E)
- CCR3 (C-C motif chemokine receptor 3)
- DRD3 (dopamine receptor D3)
- AGT (angiotensinogen)
- AVPR1B (arginine vasopressin receptor 1B)
- DGKQ (diacylglycerol kinase theta)
- TACR3 (tachykinin receptor 3)
- TAC3 (tachykinin precursor 3)
- PLCB4 (phospholipase C beta 4)
- CASR (calcium sensing receptor)
- PARD3 (par-3 family cell polarity regulator)
- DRD1 (dopamine receptor D1)
- GRM5 (glutamate metabotropic receptor 5)
- MCHR1 (melanin concentrating hormone receptor 1)
- PLCE1 (phospholipase C epsilon 1)
- TRHR (thyrotropin releasing hormone receptor)
- ADRA1B (adrenoceptor alpha 1B)
- HRH1 (histamine receptor H1)
- NPSR1 (neuropeptide S receptor 1)
- FPR3 (formyl peptide receptor 3)
- P2RY2 (purinergic receptor P2Y2)
- PRKD1 (protein kinase D1)
- KISS1R (KISS1 receptor)
- PTH1R (parathyroid hormone 1 receptor)
- GNAQ (G protein subunit alpha q)
- P2RY11 (purinergic receptor P2Y11)
- MC1R (melanocortin 1 receptor)
- WNT5A (Wnt family member 5A)
- LHCGR (luteinizing hormone/choriogonadotropin receptor)
- OPRK1 (opioid receptor kappa 1)
- FPR1 (formyl peptide receptor 1)
- GAP43 (growth associated protein 43)
- NMUR1 (neuromedin U receptor 1)
- MC3R (melanocortin 3 receptor)
- GPR68 (G protein-coupled receptor 68)
- PLCB3 (phospholipase C beta 3)
- P2RY6 (pyrimidinergic receptor P2Y6)
- CCKBR (cholecystokinin B receptor)
- LPAR1 (lysophosphatidic acid receptor 1)
- FPR2 (formyl peptide receptor 2)
- HCRTR1 (hypocretin receptor 1)
- GALR2 (galanin receptor 2)
- GRID1 (glutamate ionotropic receptor delta type subunit 1)
- ADRA2A (adrenoceptor alpha 2A)
- HTR2A (5-hydroxytryptamine receptor 2A)
- MRGPRD (MAS related GPR family member D)
- ESR1 (estrogen receptor 1)
- PIK3CG (phosphatidylinositol-4,5-bisphosphate 3-kinase catalytic subunit gamma)
- GPR4 (G protein-coupled receptor 4)
- GPR33 (G protein-coupled receptor 33)
- TACR2 (tachykinin receptor 2)
- GPR157 (G protein-coupled receptor 157)
- EDNRA (endothelin receptor type A)
- CHRM2 (cholinergic receptor muscarinic 2)
- VEGFA (vascular endothelial growth factor A)
- OPRD1 (opioid receptor delta 1)
- GPR143 (G protein-coupled receptor 143)
- OPN4 (opsin 4)
- PLCB2 (phospholipase C beta 2)
- CCKAR (cholecystokinin A receptor)
- CMKLR1 (chemerin chemokine-like receptor 1)
- PRKCG (protein kinase C gamma)
- PTGER1 (prostaglandin E receptor 1)
- PLCD1 (phospholipase C delta 1)
- LTB4R (leukotriene B4 receptor)
- P2RY12 (purinergic receptor P2Y12)
- PRKD3 (protein kinase D3)
- TAC1 (tachykinin precursor 1)
- TGM2 (transglutaminase 2)
- OPRM1 (opioid receptor mu 1)
- P2RY1 (purinergic receptor P2Y1)
- OXTR (oxytocin receptor)
- RASGRP4 (RAS guanyl releasing protein 4)
- F2RL3 (F2R like thrombin or trypsin receptor 3)
- MRGPRX4 (MAS related GPR family member X4)
- OXGR1 (oxoglutarate receptor 1)
- CHRM1 (cholinergic receptor muscarinic 1)
- TAAR1 (trace amine associated receptor 1)
- PTAFR (platelet activating factor receptor)
- ABL2 (ABL proto-oncogene 2, non-receptor tyrosine kinase)
- HTR2B (5-hydroxytryptamine receptor 2B)
- KISS1 (KiSS-1 metastasis suppressor)
- NPS (neuropeptide S)
- GRPR (gastrin releasing peptide receptor)
- OPRL1 (opioid related nociceptin receptor 1)
- NMBR (neuromedin B receptor)
- PTGER3 (prostaglandin E receptor 3)
- PLCH2 (phospholipase C eta 2)
- ANO1 (anoctamin 1)
- NMU (neuromedin U)
- GPR55 (G protein-coupled receptor 55)
- MAS1 (MAS1 proto-oncogene, G protein-coupled receptor)
- DRD2 (dopamine receptor D2)
- TACR1 (tachykinin receptor 1)
- MRGPRX2 (MAS related GPR family member X2)
- C5AR2 (complement C5a receptor 2)
- AZU1 (azurocidin 1)
- GPR83 (G protein-coupled receptor 83)
- GNA11 (G protein subunit alpha 11)
- GNA15 (G protein subunit alpha 15)
- PLEK (pleckstrin)
- CXCR2 (C-X-C motif chemokine receptor 2)
- DRD4 (dopamine receptor D4)
- C5AR1 (complement C5a receptor 1)
- GNA14 (G protein subunit alpha 14)
- DRD5 (dopamine receptor D5)
- ADGRG2 (adhesion G protein-coupled receptor G2)
- C3AR1 (complement C3a receptor 1)
- HTR2C (5-hydroxytryptamine receptor 2C)
- MRGPRX1 (MAS related GPR family member X1)
- AGTR1 (angiotensin II receptor type 1)

Gene list: Phospholipase C-activating G Protein-Coupled Receptor Signaling Pathway (GO:0007200)
